Organism: Homo sapiens
Source: Alliance of Genome Resources disease annotations
Evidence codes: IAGP association of genotype and phenotype

Associated genes (1):
- C3orf52 (chromosome 3 open reading frame 52): implicated, IAGP

Disease: hypotrichosis 15
A hypotrichosis that is characterized by sparse or absent hair on the scalp and/or body, and eyebrows and eyelashes may be sparse or absent as well that has material basis in homozygous mutation in the C3ORF52 gene on chromosome 3q13.
Identifier: DOID:0060968
Synonyms: HYPT15
Parent terms: is a autosomal recessive disease; is a hypotrichosis
